# RP1-90J20.11

Organism: Homo sapiens
Source: miEAA, NPInter mature

microRNAs (1):
hsa-miR-106a-3p
